Organism: Sus scrofa
Source: Gene Ontology annotations
Aspect: biological process
Evidence codes: IBA biological aspect of ancestor

Genes annotated directly: involved in, IBA (4):
- CTTNBP2NL (CTTNBP2 N-terminal like)
- FILIP1 (filamin A interacting protein 1)
- FILIP1L (filamin A interacting protein 1 like)
- LUZP1 (leucine zipper protein 1)

Further genes annotated to more specific terms (2):
- ANKS4B (ankyrin repeat and sterile alpha motif domain containing 4B)
- USH1C (USH1 protein network component harmonin)

GO term: protein localization to actin cytoskeleton
A process in which a protein is transported to, or maintained in, the location of an actin cytoskeleton.
Identifier: GO:1903119
Synonyms: protein localisation in actin cytoskeleton; protein localisation to actin cytoskeleton; protein localization in actin cytoskeleton
Parent terms: is a protein localization to cytoskeleton
Child terms with annotated genes: protein localization to microvillus (2)
